Organism: Drosophila melanogaster
Source: Alliance of Genome Resources disease annotations
Evidence codes: IEA electronic annotation

Associated genes (2):
- Tehao (tehao): marker via orthology, IEA based on TLR4 (Hsa)
- Tl (Toll): marker via orthology, IEA based on TLR4 (Hsa)

Disease: herpes simplex virus keratitis
A keratitis that has material basis in herpes simplex type infection.
Identifier: DOID:0080158
Synonyms: herpes simplex keratitides; Herpes Simplex Keratitis; Keratitis, Herpetic; ocular herpes simplex
Parent terms: is a keratitis; is a herpes simplex; is a Viral Eye Infections
